Hung cells, Lung
Homo sapiens, singleCellBase

Subtypes: Normal hung lung cells
Papers: Ligand-receptor interaction atlas within and between tumor cells and T cells in lung adenocarcinoma
Tissue: Lung

Markers, PMID 32549766 (3):
AGR3, FOLR1, SFTPD
